microRNA set: Hearing Loss
Species: Homo sapiens
Database: miEAA, MNDR precursor

microRNAs (141):
hsa-let-7a-1 hsa-let-7a-2 hsa-let-7a-3 hsa-let-7f-1 hsa-let-7f-2 hsa-mir-1-1 hsa-mir-1-2 hsa-mir-101-1 hsa-mir-101-2 hsa-mir-103a-1 hsa-mir-103a-2 hsa-mir-103b-1 hsa-mir-103b-2 hsa-mir-105-1 hsa-mir-105-2 hsa-mir-1184-1 hsa-mir-1233-1 hsa-mir-1233-2 hsa-mir-124-1 hsa-mir-124-2 hsa-mir-124-3 hsa-mir-125b-1 hsa-mir-125b-2 hsa-mir-128-1 hsa-mir-128-2
hsa-mir-1285-1 hsa-mir-1285-2 hsa-mir-129-1 hsa-mir-129-2 hsa-mir-1302-1 hsa-mir-1302-2 hsa-mir-1302-3 hsa-mir-1302-4 hsa-mir-1302-5 hsa-mir-1302-6 hsa-mir-1302-7 hsa-mir-1302-8 hsa-mir-133a-1 hsa-mir-133a-2 hsa-mir-135a-1 hsa-mir-135a-2 hsa-mir-138-1 hsa-mir-138-2 hsa-mir-151a hsa-mir-153-1 hsa-mir-153-2 hsa-mir-16-1 hsa-mir-16-2 hsa-mir-181a-1 hsa-mir-181a-2
hsa-mir-181b-1 hsa-mir-181b-2 hsa-mir-194-1 hsa-mir-194-2 hsa-mir-196a-1 hsa-mir-196a-2 hsa-mir-1972-1 hsa-mir-199a-1 hsa-mir-199a-2 hsa-mir-19b-1 hsa-mir-19b-2 hsa-mir-203a hsa-mir-218-1 hsa-mir-218-2 hsa-mir-24-1 hsa-mir-24-2 hsa-mir-26a-1 hsa-mir-26a-2 hsa-mir-29b-1 hsa-mir-29b-2 hsa-mir-30c-1 hsa-mir-30c-2 hsa-mir-3130-1 hsa-mir-3130-2 hsa-mir-3179-1
hsa-mir-3179-2 hsa-mir-3179-3 hsa-mir-320b-1 hsa-mir-320b-2 hsa-mir-320c-1 hsa-mir-320c-2 hsa-mir-320d-1 hsa-mir-320d-2 hsa-mir-329-1 hsa-mir-329-2 hsa-mir-371a hsa-mir-376a-1 hsa-mir-376a-2 hsa-mir-378d-1 hsa-mir-378d-2 hsa-mir-450a-1 hsa-mir-450a-2 hsa-mir-451a hsa-mir-486-1 hsa-mir-509-1 hsa-mir-509-2 hsa-mir-509-3 hsa-mir-512-1 hsa-mir-512-2 hsa-mir-513a-1
hsa-mir-513a-2 hsa-mir-514a-1 hsa-mir-514a-2 hsa-mir-514a-3 hsa-mir-515-1 hsa-mir-515-2 hsa-mir-516a-1 hsa-mir-516a-2 hsa-mir-516b-1 hsa-mir-516b-2 hsa-mir-518a-1 hsa-mir-518a-2 hsa-mir-519a-1 hsa-mir-519a-2 hsa-mir-521-1 hsa-mir-521-2 hsa-mir-526a-1 hsa-mir-526a-2 hsa-mir-548a-1 hsa-mir-548a-2 hsa-mir-548a-3 hsa-mir-548d-1 hsa-mir-548d-2 hsa-mir-550a-1 hsa-mir-550a-2
hsa-mir-550a-3 hsa-mir-550b-1 hsa-mir-550b-2 hsa-mir-663a hsa-mir-664a hsa-mir-7-1 hsa-mir-7-2 hsa-mir-7-3 hsa-mir-9-1 hsa-mir-9-2 hsa-mir-9-3 hsa-mir-92a-1 hsa-mir-92a-2 hsa-mir-941-1 hsa-mir-941-3 hsa-mir-941-4
